Organism: Homo sapiens
Source: ChEA3 tissue library, urinary
Content: genes co-expressed with the factor in samples of this tissue

Co-expressed genes (300):
RP11-553P9.1, LRRC66, CFAP57, GAPDHP27, RP11-453E17.4, TIGD4, GAPDHP33, RP11-420C9.1, TXNP6, GDI2P2, RP4-700A9.1, NDUFB4P1, GMNC, MTND5P25, RP11-366M4.11, RP11-690I21.1, GTF2A1L, MTAPP2, RP11-386I14.3, HNRNPDLP2, DUTP1, RP11-537E18.1, NAP1L4P1, RP11-50D9.4, MTND5P16,
AGGF1P3, MTND2P23, VPS26AP1, AC108868.3, RP1-206D15.5, AC016577.1, RP4-657E11.10, HSPA8P19, RP11-392O18.2, PABPC1P7, RP11-157F20.1, AC006994.3, RP11-731J8.1, AC140076.1, RP11-568K15.2, TAFA1, GMCL1P2, FCF1P2, AC008074.5, AC006994.1, MYOZ2, AC066615.1, RP11-378J18.6, AC009302.2, MTND2P14,
RP11-390G14.1, TMPRSS11CP, RP11-142L1.3, KLHL2P1, NPM1P39, MTND4P23, NPM1P41, CBX5P1, RP11-488L18.6, RP11-551G24.2, RP11-334A14.2, LRRC39, MTCO1P46, PPP1R8P1, YBX1P3, LYG2, RP11-568G11.4, RP11-365D23.4, AC018892.3, CETN4P, RP11-529H22.1, COPS8P2, FTOP1, TPM3P7, GAPDHP39,
RP11-55C6.1, AC018463.4, RP11-739N20.3, RP11-311B14.1, AC019070.1, RP11-580P21.1, AC019097.7, DPRXP1, RP4-635A23.4, RP11-206F17.2, HNRNPA1P66, HSPE1P19, TBCAP3, ANXA2P1, CIR1P2, AC097721.1, RP11-641C17.2, GAPDHP32, HSPE1P13, AC006335.11, HMGN1P8, PTTG2, RP11-382D8.3, RP11-384A12.1, VPS26BP1,
PDC, NBPF2P, ELOCP19, RP11-296O14.2, AC074367.1, RPL21P23, RP11-341N2.5, RPL17P17, RP11-588L15.1, EIF2S2P2, RP11-359I18.1, DIRAS3, RP11-767N6.2, RPL23AP30, LAMTOR5P1, AGGF1P10, AC068724.1, AC009948.7, RP11-537I16.2, ATP6V0E1P2, FTH1P20, GAPDHP49, NDUFAF4P4, RPL21P32, RP11-231E6.3,
RPSAP16, SERBP1P5, EEF1B2P7, RP11-624D20.1, SNX5P1, TRIM60P14, MTATP8P1, RP11-592P9.3, SNHG28, RP11-1008M1.1, GS1-304P7.2, RP11-478C1.8, MTATP6P22, MTND3P10, RP11-341G5.2, HSPA8P18, CDKL2, AC007256.5, TAF13, SETP12, FCF1P7, TRIM42, ZNF501, RP11-134N8.2, SLC2A3P2,
RP11-545A16.3, HTR5BP, RPL31P20, RP11-420J11.1, AC021106.1, UBE2V1P2, LDHAL6EP, RP11-272L13.4, RP11-262D11.2, ZBTB49, RP11-182I10.1, AC012065.5, AC006427.2, MAP10, MRPS18AP1, MTATP8P2, RP5-837O21.2, AC069063.2, HSPE1P25, PDCD10, ZBBX, MSTN, MTND1P34, RP4-614C10.1, RPL7L1P9,
RP11-641C17.4, AC090960.1, RP11-255E6.5, PTGES3P2, RNFT1P2, RPL7AP15, C3orf49, MORF4L1P1, HNRNPA1P39, RAD51AP1P1, HNRNPA3P12, RP11-360D2.2, RP11-216N14.7, PTPN2P1, CH17-13I23.1, MICOS10P4, RP11-562I5.1, RP11-312B8.2, TRAM1L1, AC009237.2, RPL18AP7, LRRIQ3, KCTD8, RP11-225N10.3, AC009303.3,
CTA-253N17.1, FAM204BP, PRDX3P4, EIF2S2P5, CALR4P, MTND4P11, RP11-293K19.1, ATP1B1P1, RPL7L1P13, AC007016.3, METTL18, MTND2P29, EEF1B2P8, RP11-50D9.1, RP11-182I10.2, RP11-4K3__A.3, SETP10, AC108938.3, TDRD10, PRSS42P, AC098614.2, HMGB1P3, RPL6P2, RPL7P17, SUMO1P2,
TBCAP2, WDR82P1, BANF1P4, SGO1P1, PLSCR2, MOB1B, AURKAP1, MIX23P3, HMGB3P14, CTB-179I1.3, NIFKP9, PP2D1, RP4-635A23.3, CRYGS, SPMIP2, AC104651.3, MTND4LP13, NAP1L5, RP11-775J23.2, EEF1A1P25, AC007919.19, AC016909.2, NPM1P29, AC104058.1, RP11-301G23.1,
RP11-430L17.1, RP11-513D4.1, RLIMP2, RPL23AP36, RP11-57B24.1, RP11-203F10.6, PLCL1, RP11-427P5.2, RPS24P8, RPS12P5, RP11-320P11.1, SLC30A9, DEFB122, RP11-218C23.1, GBP7, RP4-798A17.5, RP11-20I20.1, RP11-780M14.1, RP11-144C15.2, CATSPERE, AL356289.1, RPL23AP40, AC104304.4, DNAJC19P5, RP11-17G11.1,
ZMYND12, RPL12P20, FREM3, ELOCP21, MTND4LP14, AC092638.1, PREPL, RP11-201O14.1, GPR88, PJVK, ARHGEF33, AC005042.2, RP11-315D13.1, LTV1P1, RP11-296O14.1, AC073069.2, AK2P2, MTND4P26, RP11-272L13.2, C1GALT1C1L, RP11-564A8.8, GORAB, ZCWPW2, RPS26P15, HMGB3P9

Transcription factor: ZNF697 (zinc finger protein 697)
